Organism: Homo sapiens
Source: Human Phenotype Ontology gene annotations

Genes with this phenotype in their diseases (1):
- EPB41L1 (erythrocyte membrane protein band 4.1 like 1): intellectual disability, autosomal dominant 11 (OMIM:614257, 7/11)

Phenotype: Tarsal osteovalgus
Identifier: HP:0001775
Parent terms: is a Abnormal talus morphology; is a Hindfoot deformity
